Organism: Homo sapiens
Source: miEAA, miRTarBase mature

microRNAs (39):
hsa-miR-1226-3p, hsa-miR-1236-3p, hsa-miR-1273h-5p, hsa-miR-130b-5p, hsa-miR-149-3p, hsa-miR-154-3p, hsa-miR-216b-5p, hsa-miR-24-3p, hsa-miR-30b-3p, hsa-miR-30c-1-3p, hsa-miR-30c-2-3p, hsa-miR-3122, hsa-miR-3178, hsa-miR-3689a-3p, hsa-miR-3689b-3p, hsa-miR-3689c, hsa-miR-3913-5p, hsa-miR-4284, hsa-miR-450a-1-3p, hsa-miR-4728-5p, hsa-miR-4733-5p, hsa-miR-4753-3p, hsa-miR-4762-5p, hsa-miR-4795-3p, hsa-miR-487a-3p,
hsa-miR-5696, hsa-miR-579-3p, hsa-miR-6499-5p, hsa-miR-6513-5p, hsa-miR-6515-3p, hsa-miR-664b-3p, hsa-miR-6779-5p, hsa-miR-6780a-5p, hsa-miR-6785-5p, hsa-miR-6788-5p, hsa-miR-6799-5p, hsa-miR-6883-5p, hsa-miR-7106-5p, hsa-miR-887-5p

microRNA set: AKIP1
